HOXA6 (homeobox A6)
Homo sapiens, ChEA3 tissue library, endocrine glands

Content: genes co-expressed with the factor in samples of this tissue

Co-expressed genes (300):
CCL15-CCL14, RP11-12A2.1, GOLGA2P9, NANOGNB, TUBBP9, TUBB8P8, SAXO5, RP11-597A11.3, ACTG1P12, BLACE, AC009961.2, FATE1, AC018865.5, RP11-863K10.4, MTND2P21, ARRDC5, RPL34P18, GAPDHP75, COX6B1P4, OR4A46P, AC073869.2, RP1-172I22.1, RP11-404G16.2, AKR1B1P1, RP11-569G9.7,
RP11-210H10__A.1, GS1-388B5.1, MED15P1, MED15P7, BPIFA1, CTC-428G20.1, RPL23AP81, ST13P13, RPL21P32, RPL29P3, GOLGA8G, COX7A2P1, AC083873.4, HMGN1P38, RP11-229P13.27, SIRT3, RPSAP14, PRDM6, RP1-181J22.1, RP11-439L8.2, NUTM2G, MTND2P29, POTEJ, RP11-114G11.3, PRAMEF19,
RP11-685B14.1, AC004987.9, CTD-2620I22.2, HSPA8P5, TMEM140, RP11-420K14.6, NCOR1P1, RP11-30B1.1, FSTL4, ST13P19, RP13-444K19.1, PIERCE2, OSGIN1, RP3-423B22.5, RP11-76E16.2, RP11-20O24.1, EIF4A2P4, EPS15P1, AL161905.1, SH2D7, AC005176.2, AL135787.1, RP11-204C16.4, GOLGA8S, RP1-274L7.4,
CTD-2643K12.1, ACOT1, GATB, TOR2A, POU6F2, CRADD, CIB2, RP11-266L9.6, MRPS7, SCGB3A2, RPL13AP5, SLC33A2, AIFM3, C11orf65, EVPLL, PRDX1P1, EEF1A1P36, LSMEM2, RAX2, RPSAP9, CHCHD2P5, CTB-47B8.1, RP11-467L13.5, PARP16, RP11-296A18.5,
IPPK, RP11-136I13.1, RPS4XP5, OLFML1, LA16C-60G3.7, FTLP14, EEF1A1P15, MGME1, KLRC4-KLRK1, RP11-831H9.11, STN1, RP11-330L19.1, RP11-494K3.2, PLK5, RPS4XP7, OR11K1P, RNF126, MAD1L1, RPL7AP66, SNX5P1, FTLP1, COX20P1, RPS7P14, NPM1P37, RPUSD3,
EEF1B2P1, PEX39, RGS13, BCRP2, RITA1, RPL26P30, RP11-119H12.1, SUPT3H, RPL5P1, GALT, C9orf152, RP11-447H19.3, FYRD1, RPL26P19, EEF1B2P6, MTATP8P2, RP11-144C15.2, MUC4, HMGB1P4, RP11-162P23.2, SPATA24, RPS4XP8, GABRA1, RP11-79P5.10, RP11-371E8.4,
XXBAC-BPG246D15.9, RBKS, C17orf67, YWHAZP2, RP11-16F15.2, SLC25A1, HOXA5, RPS7P1, HMGCL, NACAD, GTF3C5, CTNND2, ACYP2, PIGU, UXT, MS4A4E, RPL7P19, GOLGA8F, METTL17, RPS2P32, RP11-728K20.1, OSCP1, MVK, HOXA3, PTMAP4,
NNAT, RP11-435F17.1, NUTM2D, DENND10, ATF4P4, MMAB, CTA-963H5.5, CRYL1, RPS2P7, RP11-235E17.2, BRI3BPP1, FRG1CP, ENDOG, CD300LG, RP4-778K6.1, C3orf86P, UBE2SP2, BRINP2, TARBP2, RNLS, MAP6, SYBU, ST13P5, PRELID1P1, ZFAND2A,
GOLGA6L4, SARS2, TXNDC17, PIH1D1, MPHOSPH6, BCKDHA, RPL23AP48, AMER1, RAMACL, MIEF1, FRG1BP, OR7E94P, GNB1L, RP11-507E23.1, SHISA4, BCO2, TTC23L, RPL13AP2, CTD-3138B18.4, ABITRAM, CASP9, RP11-146N23.1, MYZAP, RP11-122G18.7, PHF5A,
SV2B, CDADC1, RP11-474G23.1, SDS, DHPS, C10orf143, NLRP8, SNX21, MPV17, MOCOS, TIMM8BP2, ATP13A5, DDC, TIMM13, CPN2, GSTA9P, IFRD2, PSMG3, TNFAIP1, UCHL1, SLC51A, SNCG, RP4-614O4.11, ANTKMT, RPL13AP6,
CDC26, SCGB2B2, SFXN4, MRAP, RP11-820K3.3, PDHB, NDUFS6, MEA1, SWSAP1, RTL8B, FTLP6, MOG, RPL37P6, ENAM, NDUFAB1, RP13-130D24.1, MGARP, RPS2P28, FGF9, ITGAE, RPL21P122, CYB5D2, FTLP2, EIF4BP7, ISY1,
NPAP1P3, PCDHB9, KLK9, MTCP1, MSRB2, CTB-52I2.4, GMDS, P2RY11, SLC2A5, SNTG1, HIGD2A, STX16-NPEPL1, RP11-1012A1.4, ZNF454, WDR5B, PHACTR4, SNU13, ZNF226, CCDC74A, SLC9B1, RP11-597G23.1, SPATA33, RP11-253E3.1, ZNF836, ITIH4
